Organism: Homo sapiens
Source: Enrichr library DisGeNET
Set type: genes associated with a disease
Resource: https://www.disgenet.org

Genes (9):
- SLC40A1 (solute carrier family 40 member 1)
- HMOX1 (heme oxygenase 1)
- CP (ceruloplasmin)
- HAMP (hepcidin antimicrobial peptide)
- TMPRSS6 (transmembrane serine protease 6)
- FTL (ferritin light chain)
- TFRC (transferrin receptor)
- MON1A (MON1 vesicular trafficking associated A)
- HFE (homeostatic iron regulator)

Gene set: Iron Metabolism Disorders
